Set: phosphatidylinositol-mediated signaling
Species: Homo sapiens
Database: Harmonizome dataset GO Biological Process Annotations 2025
Description: A series of molecular signals in which a cell uses a phosphatidylinositol-mediated signaling to convert a signal into a response. Phosphatidylinositols include phosphatidylinositol (PtdIns) and its phosphorylated derivatives. (Gene Ontology, GO_0048015)
Link: http://amigo.geneontology.org/amigo/term/GO:0048015
Set type: biological process
Association: gene-biological process associations from curated gene annotations
Measurement: association by literature curation

Genes (24):
- RPS6KB1 (ribosomal protein S6 kinase B1)
- PLCB3 (phospholipase C beta 3)
- PIK3CA (phosphatidylinositol-4,5-bisphosphate 3-kinase catalytic subunit alpha)
- PLCG2 (phospholipase C gamma 2)
- PI4KB (phosphatidylinositol 4-kinase beta)
- PIK3C2A (phosphatidylinositol-4-phosphate 3-kinase catalytic subunit type 2 alpha)
- PI4KA (phosphatidylinositol 4-kinase alpha)
- PLCG1 (phospholipase C gamma 1)
- FGFR1 (fibroblast growth factor receptor 1)
- PLCE1 (phospholipase C epsilon 1)
- CLSTN1 (calsyntenin 1)
- PLCL2 (phospholipase C like 2)
- PLCH1 (phospholipase C eta 1)
- PIK3C2B (phosphatidylinositol-4-phosphate 3-kinase catalytic subunit type 2 beta)
- PLCB2 (phospholipase C beta 2)
- PLCB1 (phospholipase C beta 1)
- PIK3CG (phosphatidylinositol-4,5-bisphosphate 3-kinase catalytic subunit gamma)
- PIK3C2G (phosphatidylinositol-4-phosphate 3-kinase catalytic subunit type 2 gamma)
- PLCL1 (phospholipase C like 1 (inactive))
- PLCB4 (phospholipase C beta 4)
- PIK3CB (phosphatidylinositol-4,5-bisphosphate 3-kinase catalytic subunit beta)
- PLCH2 (phospholipase C eta 2)
- INPP5F (inositol polyphosphate-5-phosphatase F)
- PIK3C3 (phosphatidylinositol 3-kinase catalytic subunit type 3)
